Phosphoenolpyruvate Carboxykinase Deficiency 1 (PEPCK1)
Rattus norvegicus, SMPDB, Enrichment Map gene sets

Identifier: SMP0120843
Note: members projected from human orthologs

Genes (14):
Aldoa, Eno1, Fbp1, G6pc1, Galm, Gpi, Hk2, Mdh2, Mpc1, Pank4, Pck1, Pgam2, Slc25a11, Tpi1l2
